phospholipid homeostasis
Arabidopsis thaliana, Gene Ontology annotations

Any process involved in the maintenance of an internal steady state of phospholipid within an organism or cell.

Identifier: GO:0055091
Parent terms: is a lipid homeostasis
Aspect: biological process
Evidence codes: IBA biological aspect of ancestor; IMP mutant phenotype

Genes annotated directly (2):
- AT1G21790 (TRAM, LAG1 and CLN8 (TLC) lipid-sensing domain containing protein): involved in, IBA
- AT4G24160 (alpha/beta-Hydrolases superfamily protein): acts upstream of or within, IMP PMID:20876112
